Phenotype: increased histone H3-K9 acetylation at silent mating-type cassette during vegetative growth
Species: Schizosaccharomyces pombe
Database: PomBase single-locus phenotype annotations
Description: A cellular process phenotype observed in the vegetative growth phase of the life cycle in which acetylation of lysine at position 9 of histone H3 at the silent mating-type cassettes occurs to a greater extent than normal.
Identifier: FYPO:0004690
Synonyms: increased histone H3-K9 acetylation at mating-type region heterochromatin during vegetative growth; increased histone H3K9 acetylation at silent mating-type cassette during vegetative growth
Parent terms: is a increased histone H3-K9 acetylation during vegetative growth

Genes whose perturbation gives this phenotype (5):
- atf1 (Atf-CREB family transcription factor Atf1): atf1delta (deletion, Chromatin immunoprecipitation experiment) PMID:15292231
- clr3 (class 2 histone deacetylase Clr3): clr3delta (deletion, Chromatin immunoprecipitation experiment) PMID:11884604
- clr6 (class 1 histone deacetylase Clr6): clr6-1 (amino_acid_mutation, Not assayed or wild type, Chromatin immunoprecipitation experiment) PMID:15292231
- pcr1 (DNA-binding transcription factor Pcr1): pcr1delta (deletion, Chromatin immunoprecipitation experiment) PMID:15292231
- sir2 (histone deacetylase, Sirtuin family, NAD-dependent Sir2): sir2delta (deletion, reporter gene assay) PMID:12867036
